Organism: Homo sapiens
Source: Probes & Drugs

Targets (4):
- ADORA2A (adenosine A2a receptor): biochemical pActivity 5.22; cellular pActivity 5.22
- ADORA1 (adenosine A1 receptor): biochemical pActivity 5.31; cellular pActivity 5.31
- ADORA2B (adenosine A2b receptor): biochemical pActivity 5.38; cellular pActivity 5.38
- ADORA3 (adenosine A3 receptor): biochemical pActivity 4.82; cellular pActivity 4.82

Compound: PD183282
